GO term: calcium-dependent phospholipid binding
Species: Macaca mulatta
Database: Gene Ontology annotations
Description: Binding to a phospholipid, a class of lipids containing phosphoric acid as a mono- or diester, in the presence of calcium.
Identifier: GO:0005544
Parent terms: is a phospholipid binding
Aspect: molecular function
Evidence codes: IBA biological aspect of ancestor; IEA electronic annotation

Genes annotated directly: enables, IEA; IBA (12):
CPNE7, ANXA3, C2CD5, CPNE3, CPNE2, ANXA10, SYT7, ANXA6, CPNE9, ANXA5, ANXA7, ANXA1

Genes annotated directly: enables, IBA; IEA (10):
SYT1 ANXA9 ANXA13 CPNE8 CPNE6 PLA2G4A LOC694628 ANXA4 SYT5 ANXA11

Genes annotated directly: enables, IEA (7):
- CPNE4 (copine 4)
- CPNE5 (copine 5)
- FER1L6 (fer-1 like family member 6)
- RBM12 (RNA binding motif protein 12)
- CPNE1 (copine 1)
- ANXA2 (annexin A2)
- DYSF (dysferlin)

Genes annotated directly: enables, IBA (20):
SYT3 SYT6 ESYT3 ESYT2 SYT8 PLA2G4F PLA2G4B SYT2 SYT12 SYT11 PLA2G4D PLA2G4E SYT9 LOC718510 SYT15 SYT17 ESYT1 SYT10 SYT4 SYT13
